Relations of Homo sapiens PELI1 in curated interaction databases, through Pathway Commons

PELI1 interacts with AGO2 (BioGRID) [PMID 32414810]; ATM (BioGRID) [PMID 30952868]; BCL6 (BioGRID) [PMID 25295537]; BIRC3 (BioGRID) [PMID 27248820]; BUB1B (BioGRID) [PMID 28410192]; CLEC17A (IntAct/BioGRID) [PMID 32296183]; CNTROB (IntAct/BioGRID) [PMID 32296183]; DAPK1 (BioGRID) [PMID 33052227]; DEAF1 (BioGRID) [PMID 23846693]; DISC1 (IntAct) [PMID 31413325]; GOSR2 (IntAct/BioGRID) [PMID 32296183]; H2AX (BioGRID) [PMID 30952868]; HERC2 (BioGRID) [PMID 30987826]; HPD (BioGRID) [PMID 31537781]; HTT (IntAct) [PMID 32814053]; IKBKB (BioGRID) [PMID 21204785]; IL1R1 (BioGRID) [PMID 12496252]; INPP5J (IntAct/BioGRID) [PMID 32296183]; IRAK1 (IntAct/DIP/BioGRID/HPRD) [PMID 12496252, 15917247, 16884718, 16951688, 17675297, 17997719 and 5 more]; IRAK2 (BioGRID/HPRD) [PMID 17675297]; IRAK4 (IntAct/DIP/BioGRID/HPRD) [PMID 12496252, 16951688, 17675297, 17997719, 19264966, 21204785 and 2 more]; IRF5 (BioGRID) [PMID 28746869]; IRS1 (IntAct/BioGRID) [PMID 25814554]; LCN2 (IntAct/BioGRID) [PMID 32296183]; LMNA (IntAct/BioGRID) [PMID 32296183].
PELI1 interacts with MDM4 (IntAct/BioGRID) [PMID 28514442, 29523541, 33961781]; MRE11 (BioGRID) [PMID 30952868]; MYD88 (BioGRID) [PMID 16951688]; NBN (BioGRID) [PMID 30952868]; NR2C2 (BioGRID) [PMID 12804775]; PARP1 (BioGRID) [PMID 30987826]; PDAP1 (IntAct) [PMID 32296183]; PRKCQ (BioGRID) [PMID 35058288]; PRKDC (BioGRID) [PMID 30987826]; PYCARD (BioGRID) [PMID 34706239]; RAD50 (BioGRID) [PMID 30952868]; RBBP8 (BioGRID) [PMID 30952868]; RIMS4 (IntAct/BioGRID) [PMID 32296183]; RIPK1 (BioGRID) [PMID 19734906, 33052227]; RIPK3 (BioGRID) [PMID 29883609]; SMAD6 (BioGRID) [PMID 16951688]; SQSTM1 (BioGRID) [PMID 36179399]; SRPK1 (IntAct/BioGRID) [PMID 23602568]; SRPK2 (IntAct/BioGRID) [PMID 23602568]; TANK (IntAct/BioGRID) [PMID 30561431]; TBK1 (BioGRID) [PMID 21204785, 26082489]; TFAP2A (IntAct) [PMID 24835590]; TICAM1 (BioGRID) [PMID 33052227]; TNFAIP3 (BioGRID) [PMID 29720226]; TP53 (BioGRID) [PMID 30987826].
PELI1 interacts with TP53BP1 (BioGRID) [PMID 30987826]; TP63 (IntAct/BioGRID) [PMID 32296183]; TRAF6 (IntAct/BioGRID) [PMID 12496252, 12804775, 16951688, 29720226]; TRIP13 (IntAct/BioGRID) [PMID 25416956]; UBA1 (IntAct) [PMID 25260751]; UBC (BioGRID) [PMID 19264966, 21204785]; UBE2D1 (BioGRID) [PMID 19264966]; UBE2D2 (BioGRID) [PMID 19264966]; UBE2D3 (BioGRID) [PMID 29883609]; UBE2I (BioGRID) [PMID 21120624]; UBE2N (IntAct/BioGRID) [PMID 21204785, 25260751, 36179399]; UBE2V1 (IntAct/BioGRID) [PMID 19734906, 21204785, 25260751, 36179399]; VAC14 (IntAct/BioGRID) [PMID 25416956]; WASHC3 (IntAct) [PMID 32296183]; XRCC1 (BioGRID) [PMID 30987826]; XRCC5 (BioGRID) [PMID 30987826]; ZAP70 (BioGRID) [PMID 35058288].
PELI1 is in a complex with IRAK1 (CORUM) [PMID 12496252]; IRAK4 (CORUM) [PMID 12496252]; TRAF6 (CORUM) [PMID 12496252].